Organism: Homo sapiens
Source: miEAA, NPInter mature

microRNAs (51):
- hsa-miR-363-5p
- hsa-miR-422a
- hsa-miR-1323
- hsa-miR-582-3p
- hsa-miR-567
- hsa-miR-548c-3p
- hsa-miR-92a-1-5p
- hsa-miR-590-3p
- hsa-miR-600
- hsa-miR-548u
- hsa-miR-23c
- hsa-miR-365a-3p
- hsa-miR-139-3p
- hsa-miR-452-3p
- hsa-miR-379-3p
- hsa-miR-429
- hsa-miR-200b-5p
- hsa-miR-378a-3p
- hsa-miR-613
- hsa-miR-200c-3p
- hsa-miR-23b-3p
- hsa-miR-92b-3p
- hsa-miR-375-3p
- hsa-miR-378c
- hsa-miR-130a-3p
- hsa-miR-377-3p
- hsa-miR-548p
- hsa-miR-154-3p
- hsa-miR-4782-5p
- hsa-miR-410-3p
- hsa-miR-27b-3p
- hsa-miR-1251-5p
- hsa-miR-4676-3p
- hsa-miR-33a-3p
- hsa-miR-1226-3p
- hsa-miR-219a-1-3p
- hsa-miR-892c-3p
- hsa-miR-4307
- hsa-miR-338-3p
- hsa-miR-369-3p
- hsa-miR-367-3p
- hsa-miR-3131
- hsa-miR-202-3p
- hsa-miR-3156-5p
- hsa-miR-365b-3p
- hsa-miR-494-3p
- hsa-miR-302a-3p
- hsa-miR-1299
- hsa-miR-378b
- hsa-miR-23a-3p
- hsa-miR-25-3p

microRNA set: C12orf29
